Organism: Mus musculus
Source: Gene Ontology annotations
Aspect: biological process
Evidence codes: ISO sequence orthology

Genes annotated directly (1):
- Tgm2 (transglutaminase 2, C polypeptide): involved in, ISO

GO term: isopeptide cross-linking via N6-(L-isoglutamyl)-L-lysine
The formation of an isopeptide cross-link between peptidyl-lysine and peptidyl-glutamine to produce N6-(L-isoglutamyl)-L-lysine.
Identifier: GO:0018153
Parent terms: is a peptidyl-lysine modification; is a isopeptide cross-linking
